Organism: Mus musculus
Source: miEAA, miRTarBase mature

microRNAs (8):
mmu-miR-181a-5p, mmu-miR-26a-5p, mmu-miR-342-3p, mmu-miR-3473b, mmu-miR-377-3p, mmu-miR-758-3p, mmu-miR-762, mmu-miR-879-5p

microRNA set: Trak1
